# TSHZ1 (teashirt zinc finger homeobox 1)

Organism: Homo sapiens
Source: GTRD 20.06
Method: at least one ChIP-seq meta-cluster of the factor in the promoter, -1000 to +100 bp from the transcription start site

Bound genes (269):
ABCB4, AC008760.2, AC022146.2, AC064801.1, AC068418.1, AC084211.1, AC087521.3, AC091271.1, AC113398.2, AC123595.2, AC124067.1, AC142472.1, AC245014.1, ACAP3, AFF1, AJUBA, AL049648.1, AL161937.1, AL353622.2, AL512791.1, AL592431.1, AL663074.1, ALDH1A2, ALDOA, ALG11,
ALKBH3-AS1, ANO8, AP4M1, ARB2A, ARHGEF12, ASCC1, ATAD2, ATP7B, BCAS3, BRINP2, BRPF1, BRWD1, CALN1, CAPZA2, CBFA2T2, CBX4, CCBE1, CCDC159, CCDC192, CCN1, CCNI, CCT6B, CDC42EP4, CDC42SE1, CGA,
CLASP2, CLIP1, CLPB, CLTC, CNOT6L, CREM, CRLF2, CTNNB1, DHRS3, DLK2, DNAJB6, DRG2, DZIP1L, EFCAB7, EFHC1, EGLN2, EIF2B3, ELP3, EMC1-AS1, ENSG00000154874, ENSG00000156273, ENSG00000176124, ENSG00000198106, ENSG00000225760, ENSG00000233639,
ENSG00000235647, ENSG00000237945, ENSG00000245750, ENSG00000248222, ENSG00000253227, ENSG00000254929, ENSG00000255568, ENSG00000258457, ENSG00000258957, ENSG00000259132, ENSG00000260729, ENSG00000275198, ENSG00000275559, ENSG00000276089, EPCIP-AS1, EPHA3, EPS15-AS1, ETV4, EXD2, GABARAP, GABPB2, GBA1, GLI3, GSTCD, GTF3C5,
GTPBP3, GTPBP6, GZF1, H4C2, HES4, HEXA, HEXA-AS1, HEXIM1, HIVEP3, HMGA2, HOXA5, HOXB-AS3, HOXB3, HOXB9, HSPBAP1, IGF1R, IGF2BP3, INTS12, ISG15, ITGA7, ITGB3BP, ITPRIP, JMJD4, JOSD1, KBTBD4,
KCNB1, KCNK1, KDM1A, KDM4B, KIAA0319, KLHDC9, KRABD3, KRT75, LAMA4, LAMP1, LBX1-AS1, LCN15, LCORL, LINC01010, LINC01132, LINC01275, LINC01411, LINC01664, LINC01775, LINC02609, LINC02831, LINC02846, LOC124900275, LOC124902860, LOC124903031,
LOC646012, LRFN3, LRRC41, LUCAT1, LY6K, MAML3, MAPK4, MCC, MCM7, MDM2, MEIS2, MIR194-1, MIR4999, MIR5188, MIR615, MOK, MSANTD3, MSRB2, MTF2, MVK, MYH9, NAA16, NCAM1, NCAM1-AS2, NCOR2,
NDUFS3, NDUFS7, NFIB, NR2F1, NRP1, NXN, PAXBP1, PCID2, PIGL, PIM1, PIP5KL1, PKNOX1, PKNOX2, PKNOX2-DT, PLD1, PLEKHM1, POLG, POLG-DT, PRECSIT, RAB11B, RAB11B-AS1, RANBP1, RANGRF, RBL1, REXO4,
RFTN1, RNF139, RNF139-DT, RNF43, RNU6-1039P, RNVU1-27, RPL37, RPS17P6, RRAS2, S100A2, SACM1L, SH2D5, SIM1, SIX2, SKIDA1, SLC49A4, SLC6A6, SMAD1, SMARCD2, SMG5, SMG7, SMG7-AS1, SMIM2-AS1, SNAP47, SNHG17,
SPAG9, SPPL3, ST6GALNAC2, STAT6, SUDS3, TAGLN2, TBC1D22A, TBL1X, TBPL1, TIPRL, TLCD3B, TLE1, TLE6, TLK2, TM7SF3, TMBIM6, TMEM101, TMEM114, TMEM121B, TMEM260, TMEM79, TOB2, TOP3B, TRMT2A, TSHZ2,
TTC1, UBC, UBR4, VANGL1, VIM, VWA8, WDR62, YJU2B, Z82244.2, Z98884.1, ZCCHC2, ZNF217, ZNF253, ZNF503, ZNF503-AS2, ZNF555, ZNF593, ZNF608, ZNF790
